Disease: generalized severe epidermolysis bullosa simplex 1A
Species: Rattus norvegicus
Database: Alliance of Genome Resources disease annotations
Description: An epidermolysis bullosa simplex characterized by generalized non-scarring skin blistering that often occurs in clusters, progressive hyperkeratosis of the palms and soles, clumping of keratin filaments in basal epidermal cells and that has material basis in mutation in the Keratin 14 (KRT14) gene on chromosome 17q21 either the KRT5 or KRT14 genes. This is the most severe of the epidermolysis bullosa simplex types and may result in neonatal or infant lethality in some cases.
Identifier: DOID:0060735
Synonyms: EBS1A; EBS-DM; EBSDM; EBS-gen sev; epidermolysis bullosa herpetiformis Dowling-Meara; epidermolysis bullosa herpetiformis Dowling-Meara type
Parent terms: is a autosomal dominant disease; is a epidermolysis bullosa simplex
Evidence codes: IEA electronic annotation

Associated genes (2):
- Krt14 (keratin 14): implicated via orthology, IEA based on KRT14 (Hsa), Krt14 (Mmu)
- Krt5 (keratin 5): implicated via orthology, IEA based on KRT5 (Hsa), Krt5 (Mmu)
